Gene list: 16014681-table2
Species: Homo sapiens
Database: Harmonizome dataset GeneSigDB Published Gene Signatures
Study: PMID:16014681
Link: http://genesigdb.org/genesigdb/signaturedetail.jsp?signatureId=16014681-table2
Set type: PubMedID
Association: gene-PubMedID associations by PubMedID of publication reporting gene signature
Measurement: association by data aggregation

Genes (116):
ADAM17, ADRB2, AGT, APEX1, ATR, AVP, BIK, BRAF, CASP8, CAST, CCL20, CCL7, CCL8, CD247, CD27, CD28, CD38, CD3E, CD3G, CD40LG, CD46, CD5, CD59, CD6, CD69,
CD7, CD72, CD74, CD8B, CDKL2, CGA, CHUK, CR1, CTNND1, CTSG, CXCL10, CXCR4, DLL1, EPHA5, EPHB6, ERG, F2R, FGF1, FGF5, FGF6, FRZB, FURIN, FYB1, GAST, GLI3,
GP9, HSP90AB1, HSP90B1, HSPD1, HSPH1, ICAM3, IFNGR2, IGFBP3, IL10, IL15, IL15RA, IL18, IL2, IL23A, IL2RG, INHA, INSR, INTS6, IRF2, JAK1, JUNB, KHDRBS1, KIT, KITLG, LAT,
LTA, MAP2K5, MAP3K2, MC4R, MCF2, MMP3, MS4A1, MSN, MSTN, MUSK, MYCN, NCOA3, NFKBIA, NR1H3, NR3C2, PAX5, PER2, PI4KB, PIN1, PPARG, PPP1CA, PTCRA, PTPRC, RAF1, RALGDS,
RDX, RGS4, RTKN, RXRG, SDC1, SERPINE1, SHB, SLA, SOS2, SPN, SST, TFAP2B, TFAP2C, TGFB2, TRGC1, VIP
